Compound: TESMILIFENE
Species: Homo sapiens
Database: Probes & Drugs

Targets (10):
- CYP1A2 (cytochrome P450 family 1 subfamily A member 2): biochemical pActivity 4.9
- CYP2C9 (cytochrome P450 family 2 subfamily C member 9): biochemical pActivity 4.8
- HRH1 (histamine receptor H1): antagonist
- CYP2C19 (cytochrome P450 family 2 subfamily C member 19): biochemical pActivity 4.8
- FFP: biochemical pActivity 4.1
- CYP2D6 (cytochrome P450 family 2 subfamily D member 6 (gene/pseudogene)): biochemical pActivity 4.6
- LEF: biochemical pActivity 4.6
- ABCB1 (ATP binding cassette subfamily B member 1): inducer
- LTA4H (leukotriene A4 hydrolase): biochemical pActivity 6.6
- HTT (huntingtin): biochemical pActivity 4.45
